hsa-miR-924
Homo sapiens, Harmonizome dataset TargetScan Predicted Nonconserved microRNA Targets

microRNA 924. microRNAs (miRNAs) are short (20-24 nt) non-coding RNAs that are involved in post-transcriptional regulation of gene expression in multicellular organisms by affecting both the stability and translation of mRNAs. miRNAs are transcribed by RNA polymerase II as part of capped and polyadenylated primary transcripts (pri-miRNAs) that can be either protein-coding or non-coding. The primary transcript is cleaved by the Drosha ribonuclease III enzyme to produce an approximately 70-nt stem-loop precursor miRNA (pre-miRNA), which is further cleaved by the cytoplasmic Dicer ribonuclease to generate the mature miRNA and antisense miRNA star (miRNA*) products. The mature miRNA is incorporated into a RNA-induced silencing complex (RISC), which recognizes target mRNAs through imperfect base pairing with the miRNA and most commonly results in translational inhibition or destabilization of the target mRNA. The RefSeq represents the predicted microRNA stem-loop. [provided by RefSeq, Sep 2009] (NCBI Entrez Gene Database, 100126323)

Link: http://www.targetscan.org/cgi-bin/targetscan/vert_70/targetscan.cgi?mirg=hsa-miR-924
Set type: microRNA
Association: target gene-microRNA associations predicted using nonconserved miRNA seed sequences
Measurement: association by computational motif search

Genes (333):
TLK1, NYAP1, MMACHC, TBC1D8B, CAV2, BEND2, CTNND1, VWA3A, TIMD4, MRPL35, IFNA4, PLCB4, FHIP2A, IFNA2, DUSP5, HIGD1A, ABL2, LOC728392, LOC554223, ZNF501, ARL14EPL, PIK3AP1, SULF1, FSTL3, EFHB,
C3orf62, LINC03122, RALGAPB, IFNA14, CCDC152, IFNA10, WEE1, IFNA17, IFNA16, KLHL32, DSC1, IL36G, SPTBN5, CYP51A1, KIRREL2, SDHD, LCE2C, XPO6, PHTF2, MAN2B1, DENND4A, RPL15, CYP11B1, COMT, SLC30A9,
EXOC3-AS1, FAM149A, AGMAT, ELK1, SELENOP, FGF18, CNOT2, LDB3, PTHLH, DSCAML1, TSPYL1, USHBP1, IDE, ASPRV1, NKIRAS1, ABCD2, NUP160, SLC9A9, SLC35D4, CRK, PIWIL1, RGS17, LCE2D, CNIH1, TOMM22,
ZNF273, DENND5A, INSIG1, ZC3H6, ZNF440, WBP2NL, UBASH3A, H2BC18, EYA2, AXL, ZNF621, PRPF39, CNGA1, KCNA7, ARL15, LCE2B, REG3G, SOX11, KIF13B, SLC15A2, SLC38A12, ENTREP2, BDKRB2, CNTN3, POLG,
ZNF12, C17orf78, SPATS2, ENTPD4, ASB11, FKBP4, SLAIN1, TNFSF9, STEAP1B, CLEC12B, MITF, ERAP2, JKAMP, GPRASP3, MREG, TMT1B, ST13, UBE2D3, EEIG2, TMEM231, STX11, CXCL13, MAN1A2, FKBP1A, PIK3IP1,
ALPG, SOSTDC1, MTFR2, ICAM1, F2RL1, ATP2A3, SCN1B, POPDC3, ALDH3A2, IFT74, SLC1A4, PLCG1, LZIC, CACNA1H, MCM9, ADAMTS4, ZYG11A, KRT74, PDCD2, LCLAT1, ACTR8, KMT5A, KIF24, RTL4, HTR1F,
EMC4, MUC4, SLC30A1, CHCHD5, SCRN3, CBR4, MME, NOS1, SNX4, MARCKS, CHMP4C, TTYH3, CCSER1, CEACAM19, FFAR2, ARGFX, PPP1R16B, KLK3, GDAP1L1, IFNW1, RSL1D1, ZNF546, IL18BP, MYO15A, PCSK1,
RAB27A, LIM2, NAP1L5, QPCT, RAB21, COL4A3, CYYR1, DSEL, EBF1, GLT6D1, MFSD2A, EID2B, PLEKHS1, LYSMD3, FIBIN, NID2, GPAM, TSLIG1, STK16, MATN1, BTBD3, PIGZ, ADCK1, ZNF502, FAM220A,
NDP, ZNF665, DCBLD2, CDC42BPA, HCFC2, FKBP5, PPM1K, OPRM1, DDOST, MOG, TCIM, ZNF346, PSG3, SLAIN2, CDC42, C8orf88, TIPRL, PCDH15, GUCD1, C2CD4C, PRR23A, ANP32A, SLC24A3, CLDND1, BPIFB4,
LSM8, SYNPO2, KCNK13, RLBP1, TAF1A, CMC2, FBXO34, RTN2, ABCG5, ACSS3, MDFIC, TPRG1, GCNT4, CRNN, TCHHL1, SMC6, GZMK, LRAT, ZNF2, PSMD7, PPP1CC, PPP1R15B, TTLL11, LAD1, SAP30BP,
NAMPT, LINC01600, ARHGAP28, CCSAP, CDKL3, FLVCR1, SLC16A6, ZGRF1, CLEC1A, ARL6IP1, PDE3A, SLC25A47, ALDOB, ADRA2A, LMO4, DCDC1, DOCK4, PSG5, SINHCAF, TEX56P, CEACAM5, NTRK2, SRGN, FBXL12, BMPER,
ZYG11B, DCP2, PRDM10, YIPF7, FAM204A, SYT3, ZNF148, PATE4, COL1A1, NIFK, SMIM8, LAX1, TAS2R16, IFNA1, MICAL2, RCN1, GALK2, SERPINE2, TACR1, RBM44, ZNF408, DYDC2, SATB1, PTPDC1, PTCHD4,
JMJD7-PLA2G4B, MTX3, TMPRSS11F, OTULINL, ATOH8, CX3CR1, FIP1L1, CXorf65, SPNS2, SSBP4, TMEM217, GPR156, PIK3C2A, DGLUCY, ESCO2, C15orf40, AMOTL1, KLF3, COL6A6, IQGAP2, ACSF3, PLA2G4B, KIAA2013, SAMD9L, PCLO,
SERAC1, IFNG, ATP6V0E1, DIDO1, SF3B1, ZNF135, POGLUT2, TFG
